citrate secondary active transmembrane transporter activity
Rattus norvegicus, Gene Ontology annotations

Enables the transfer of citrate from one side of a membrane to the other, up its concentration gradient. The transporter binds the solute and undergoes a series of conformational changes. Transport works equally well in either direction and is driven by a chemiosmotic source of energy. Secondary active transporters include symporters and antiporters.

Identifier: GO:0071913
Synonyms: citrate carrier activity
Parent terms: is a tricarboxylate secondary active transmembrane transporter activity; is a citrate transmembrane transporter activity
Child terms with annotated genes: citrate:succinate antiporter activity (1)
Aspect: molecular function
Evidence codes: IBA biological aspect of ancestor; IDA direct assay; ISO sequence orthology

Genes annotated directly (1):
- Slc25a1 (solute carrier family 25 member 1): enables, IDA PMID:2804096; IBA; ISO
